MYB58 (AT1G16490)
Arabidopsis thaliana, AGRIS AtRegNet

Confirmed direct targets, PMID 25533953 (5):
C4H, 4CL1, CYP98A3, CCoAOMT1, HCT

Confirmed direct targets, activated, PMID 19122102 (6):
AT1G66810 CAD6 CCR1 IGMT1 IRX12 PAL1
